Organism: Macaca mulatta
Source: Gene Ontology annotations
Aspect: biological process
Evidence codes: IEA electronic annotation

Genes annotated directly (1):
- RBPJ (recombination signal binding protein for immunoglobulin kappa J region): involved in, IEA

Further genes annotated to more specific terms (24):
- RALA (RAS like proto-oncogene A)
- AGR2 (anterior gradient 2, protein disulphide isomerase family member)
- AGT (angiotensinogen)
- ANTXR1 (ANTXR cell adhesion molecule 1)
- SHKBP1 (SH3KBP1 binding protein 1)
- HIP1R (huntingtin interacting protein 1 related)
- PLAU (plasminogen activator, urokinase)
- ADRA2A (adrenoceptor alpha 2A)
- RALB (RAS like proto-oncogene B)
- MMP9 (matrix metallopeptidase 9)
- GPER1 (G protein-coupled estrogen receptor 1)
- PLAUR (plasminogen activator, urokinase receptor)
- ADAM17 (ADAM metallopeptidase domain 17)
- PDE6G (phosphodiesterase 6G)
- AFAP1L2 (actin filament associated protein 1 like 2)
- CCDC88A (coiled-coil domain containing 88A)
- HIP1 (huntingtin interacting protein 1)
- NEU3 (neuraminidase 3)
- SACK1B (scaffolding CK1 anchoring protein B)
- DGKD (diacylglycerol kinase delta)
- SPRY2 (sprouty RTK signaling antagonist 2)
- PDE6H (phosphodiesterase 6H)
- TGFB1 (transforming growth factor beta 1)
- RTN4 (reticulon 4)

GO term: positive regulation of ERBB signaling pathway
Any process that activates or increases the frequency, rate or extent of ERBB signaling pathway.
Identifier: GO:1901186
Synonyms: activation of EGF receptor family signaling pathway; activation of ErbB signaling; activation of ERBB signalling pathway; positive regulation of EGF receptor family signaling pathway; positive regulation of ErbB signaling; positive regulation of ERBB signalling pathway
Parent terms: is a positive regulation of signal transduction; is a regulation of ERBB signaling pathway
Regulates: positively regulates ERBB signaling pathway
Child terms with annotated genes: positive regulation of epidermal growth factor receptor signaling pathway (23); positive regulation of ERBB3 signaling pathway (1)
